GO term: monoatomic cation transmembrane transporter activity
Species: Candida dubliniensis CD36
Database: Gene Ontology annotations
Description: Enables the transfer of cation from one side of a membrane to the other.
Identifier: GO:0008324
Synonyms: transmembrane cation transporter activity
Parent terms: is a monoatomic ion transmembrane transporter activity
Child terms with annotated genes: monoatomic cation channel activity (6); proton transmembrane transporter activity (23); solute:monoatomic cation symporter activity (2); ATPase-coupled monoatomic cation transmembrane transporter activity (14); metal ion transmembrane transporter activity (21)
Aspect: molecular function
Evidence codes: IEA electronic annotation

Genes annotated directly: enables, IEA (7):
- CD36_04710 (uncharacterized protein)
- CD36_16990 (Zn(2+) transporter)
- CD36_31720 (uncharacterized protein)
- CD36_35550 (uncharacterized protein)
- CD36_46230 (metal cation transporter)
- TRK1 (Trk1p)
- VCX1 (Vcx1p)

Further genes annotated to more specific terms (51):
SPO75 CD36_08890 CD36_86680 VMA13 ATP4 PHM7 CD36_40390 ZRT2 CD36_24640 VMA4 VMA5 FTH2 CD36_19320 CD36_05870 CD36_08120 CD36_63930 CD36_28410 ATP7 FTR1 FLC2 CUP5 CRP1 CD36_12320 CD36_10080 FESUR1
VMA7 ALR1 CD36_41000 MRS2 FTR2 FTH1 CD36_16960 ATP20 SMF12 ENA21 SMF3 CD36_17110 STV1 VMA11 CD36_12830 CD36_80360 CD36_35150 ENA2 MNR2 HAK1 NDH51 ATP18 VMA10 CD36_81460 ZRT101
ALI1
